Organism: Homo sapiens
Source: miEAA, NPInter mature

microRNAs (78):
- hsa-miR-1246
- hsa-miR-126-3p
- hsa-miR-1284
- hsa-miR-136-3p
- hsa-miR-138-1-3p
- hsa-miR-142-3p
- hsa-miR-144-3p
- hsa-miR-15b-3p
- hsa-miR-15b-5p
- hsa-miR-16-1-3p
- hsa-miR-181b-3p
- hsa-miR-184
- hsa-miR-192-3p
- hsa-miR-193b-3p
- hsa-miR-195-3p
- hsa-miR-199a-3p
- hsa-miR-199b-3p
- hsa-miR-2053
- hsa-miR-215-5p
- hsa-miR-216a-3p
- hsa-miR-22-3p
- hsa-miR-221-3p
- hsa-miR-223-3p
- hsa-miR-26a-1-3p
- hsa-miR-26a-2-3p
- hsa-miR-28-3p
- hsa-miR-3134
- hsa-miR-3139
- hsa-miR-3149
- hsa-miR-3152-3p
- hsa-miR-3158-3p
- hsa-miR-3184-3p
- hsa-miR-323a-3p
- hsa-miR-34a-3p
- hsa-miR-34c-5p
- hsa-miR-3681-3p
- hsa-miR-369-3p
- hsa-miR-371a-3p
- hsa-miR-373-3p
- hsa-miR-374a-3p
- hsa-miR-374b-3p
- hsa-miR-379-3p
- hsa-miR-409-5p
- hsa-miR-423-5p
- hsa-miR-424-5p
- hsa-miR-4255
- hsa-miR-4272
- hsa-miR-4276
- hsa-miR-4283
- hsa-miR-4302
- hsa-miR-4320
- hsa-miR-449a
- hsa-miR-449b-3p
- hsa-miR-452-3p
- hsa-miR-454-3p
- hsa-miR-491-3p
- hsa-miR-493-3p
- hsa-miR-497-3p
- hsa-miR-499a-3p
- hsa-miR-503-3p
- hsa-miR-513c-5p
- hsa-miR-514b-3p
- hsa-miR-569
- hsa-miR-578
- hsa-miR-590-3p
- hsa-miR-616-3p
- hsa-miR-628-3p
- hsa-miR-630
- hsa-miR-633
- hsa-miR-643
- hsa-miR-655-3p
- hsa-miR-6884-5p
- hsa-miR-708-3p
- hsa-miR-760
- hsa-miR-877-3p
- hsa-miR-888-3p
- hsa-miR-889-3p
- hsa-miR-96-3p

microRNA set: TFG
